Organism: Salmonella enterica Typhimurium LT2
Source: iModulonDB, dataset core
Method: independent component analysis of an RNA expression compendium
Expression variance explained: 0.22%

Member genes:
- fumB (STM4300): fumarase B [Energy production and conversion]
- dcuB (STM4301): Dcu family anaerobic C4-dicarboxylate transporter [Function unknown]
- STM4302: putative cytoplasmic protein

iModulon: SG1_STM4302 iModulon
Category: Uncharacterized
